Organism: Rattus norvegicus
Source: Rat Genome Database disease ontology annotations
Evidence codes: ISO sequence orthology

Genes annotated directly (1):
- Dennd5a (DENN domain containing 5A): ISO from OMIM; ISO from ClinVar PMID:16199547

Disease: developmental and epileptic encephalopathy 49
A developmental and epileptic encephalopathy characterized by neonatal onset of seizures, global developmental delay with intellectual disability and lack of speech, hypotonia, spasticity, and coarse facial features that has material basis in homozygous or compound heterozygous mutation in the DENND5A gene on chromosome 11p15.
Identifier: DOID:0080441
Synonyms: DEE49; DENND5A-RELATED CONDITION; early infantile epileptic encephalopathy 49; EIEE49
Parent terms: is a early infantile epileptic encephalopathy; is a autosomal recessive disease; is a developmental and epileptic encephalopathy
